Organism: Homo sapiens
Source: Enrichr library PFOCR Pathways 2023
Set type: genes read from a pathway figure of a published paper
Resource: https://pfocr.wikipathways.org/

Genes (9):
- ACTB (actin beta)
- AP2A1 (adaptor related protein complex 2 subunit alpha 1)
- GSK3B (glycogen synthase kinase 3 beta)
- LRRK2 (leucine rich repeat kinase 2)
- MAPT (microtubule associated protein tau)
- MSN (moesin)
- NSF (N-ethylmaleimide sensitive factor, vesicle fusing ATPase)
- RAC1 (Rac family small GTPase 1)
- RDX (radixin)

Gene list: PMC6584587 F5
Study: PMC6584587
